Organism: Homo sapiens
Source: miEAA, miRPathDB GO Biological process mature

microRNAs (3):
- hsa-miR-125b-1-3p
- hsa-miR-4495
- hsa-miR-490-5p

microRNA set: positive regulation of blood vessel diameter
